# smooth muscle

Organism: Rattus norvegicus
Source: TISSUES (Jensen lab), knowledge channel; confidence from 1 to 5
Aspect: BrendaTissueOBO

Muscle tissue that lacks cross striations, that is made up of elongated spindle-shaped cells having a central nucleus, and that is found in vertebrate visceral structures (as the stomach and bladder) as thin sheets performing functions not subject to conscious control by the mind and in all or most of the musculature of invertebrates other than arthropods.

Genes annotated directly: confidence 4, UniProtKB-RC (7):
Ece1, Ppp1r14a, Msra, Mmp16, Kcnd3, Strbp, Slc4a7

Further genes annotated to more specific terms (15):
Abcc8, Agtr1a, Bgn, Cacna1c, Camk2g, Ereg, F2r, Fkbp1a, Gpr176, Hmmr, Nos2, P2ry6, Pln, S1pr2, Slc8a1

Identifier: BTO:0001260
Parent terms: is a muscle; part of vertebrate muscular system
Child terms with annotated genes: myometrium (1); vascular smooth muscle (14); aortic smooth muscle (9)
